Organism: Caenorhabditis elegans
Source: Alliance of Genome Resources disease annotations
Evidence codes: IEA electronic annotation

Associated genes (1):
- adah-1 (adenosine deaminase): marker via orthology, IEA based on Ada (Rno)

Disease: sporotrichosis
A primary systemic mycosis that results in a systemic fungal infection, has material basis in Sporothrix schenckii in animals and humans and results in formation of red papule at the site of inoculation.
Identifier: DOID:14484
Synonyms: sporotrichoses
Parent terms: is a primary systemic mycosis; is a dermatomycosis
